# RNA accumulation: decreased (aluminium trichloride)

Organism: Saccharomyces cerevisiae S288C
Source: Saccharomyces Genome Database phenotype annotations

Genes whose perturbation gives this phenotype (1):
- CNB1 (calcineurin regulatory subunit B): null, classical genetics, significant reduction in the accumulation of CRZ1 mRNA in the null mutant treated with AlCl3 in cont PMID:41427904

Parent terms: is a RNA accumulation: decreased
